protoporphyrin ferrochelatase activity
Aspergillus nidulans FGSC A4, Gene Ontology annotations

Catalysis of the reaction: heme B (protoheme) + H+ = Fe(2+) + protoporphyrin IX.

Identifier: GO:0004325
Synonyms: ferro-protoporphyrin chelatase activity; protoheme ferro-lyase (protoporphyrin-forming); protoheme ferro-lyase activity; protoheme ferrolyase activity
Parent terms: is a lyase activity
Aspect: molecular function
Evidence codes: IBA biological aspect of ancestor; IEA electronic annotation

Genes annotated directly (1):
- ANIA_07752 (ferrochelatase HEM15): enables, IBA; IEA
